Set: telomere maintenance (GO:0000723)
Species: Drosophila melanogaster
Database: FlyEnrichr library GO Biological Process GeneRIF
Set type: genes linked to the term through PubMed papers that mention both

Genes (13):
192347, Dref, HDAC1, Hrb87F, JIL-1, lqfR, moi, ms(3)K81, pzg, tefu, ver, woc, zfh1
